GO term: Notch receptor processing, ligand-dependent
Species: Sus scrofa
Database: Gene Ontology annotations
Description: The proteolytic cleavages to the Notch protein that occur as a result of ligand binding. Ligand binding at the cell surface exposes an otherwise inaccessible cleavage site in the extracellular portion of Notch, which when cleaved releases a membrane-tethered form of the Notch intracellular domain. Subsequent cleavage within the transmembrane domain then leads to the release of the soluble Notch intracellular domain (NICD).
Identifier: GO:0035333
Parent terms: is a membrane protein intracellular domain proteolysis; part of Notch signaling pathway; part of Notch receptor processing
Aspect: biological process
Evidence codes: IEA electronic annotation; ISS sequence or structural similarity

Genes annotated directly (1):
- PSEN2 (presenilin 2): involved in, IEA; ISS
